GO term: mitochondrial outer membrane permeabilization
Species: Danio rerio
Database: Gene Ontology annotations
Description: The process by which the mitochondrial outer membrane becomes permeable to the passing of proteins and other molecules from the intermembrane space to the cytosol as part of the apoptotic signaling pathway.
Identifier: GO:0097345
Synonyms: mitochondrion outer membrane permeabilization; MOMP
Parent terms: is a positive regulation of mitochondrial membrane permeability involved in apoptotic process; part of apoptotic signaling pathway
Aspect: biological process
Evidence codes: IBA biological aspect of ancestor; ISS sequence or structural similarity

Genes annotated directly (2):
- rhot1a (ras homolog family member T1a): involved in, ISS; IBA
- rhot2 (ras homolog family member T2): involved in, ISS; IBA
